# Hematopoietic stem cell, Germ

Organism: Homo sapiens
Source: CellMarker 2.0
Tissue: Germ
Condition: normal

Marker genes (13):
- ABCG2 (ATP binding cassette subfamily G member 2 (JR blood group)): reported as CD338; company (PMID )
- CD164 (CD164 molecule): company (PMID )
- CD34 (CD34 molecule): company (PMID )
- CD38 (CD38 molecule): company (PMID )
- CXCR4 (C-X-C motif chemokine receptor 4): reported as CD184; company (PMID )
- ENG (endoglin): company (PMID )
- FLK-1: company (PMID )
- KIT (KIT proto-oncogene, receptor tyrosine kinase): reported as CD117; company (PMID )
- NOTCH1 (notch receptor 1): company (PMID )
- PROM1 (prominin 1): reported as CD133; company (PMID )
- TEK (TEK receptor tyrosine kinase): company (PMID )
- THY1 (Thy-1 cell surface antigen): reported as CD90; company (PMID )
- VCAM1 (vascular cell adhesion molecule 1): reported as CD106; company (PMID )

Cell Ontology: CL:0000037
